Organism: Mus musculus
Source: Enrichr library MGI Mammalian Phenotype Level 4 2024
Set type: genes associated with a phenotype
Resource: http://www.informatics.jax.org/

Genes (9):
- Cntnap4 (contactin associated protein-like 4)
- Hyou1 (hypoxia up-regulated 1)
- Il6 (interleukin 6)
- Kcnj6 (potassium inwardly-rectifying channel, subfamily J, member 6)
- Park7 (Parkinson disease (autosomal recessive, early onset) 7)
- Pitx3 (paired-like homeodomain transcription factor 3)
- Pla2g6 (phospholipase A2, group VI)
- Prkn (parkin RBR E3 ubiquitin protein ligase)
- Vps35 (VPS35 retromer complex component)

Gene set: Abnormal Substantia Nigra Pars Compacta Morphology MP:0013219
